Gene set: TG(18:3(9Z,12Z,15Z)/22:0/20:4(8Z,11Z,14Z,17Z))
Species: Homo sapiens
Database: Harmonizome dataset HMDB Metabolites of Enzymes
Link: http://www.hmdb.ca/metabolites/HMDB55185
Set type: metabolite
Association: protein-metabolite associations by manual literature curation
Measurement: association by literature curation

Genes (34):
LIPE, APOB, PNLIPRP1, APOA1, CPT1A, CD36, MGLL, PNPLA3, CES1, PLB1, APOA4, LPL, CPT2, APOA5, PNLIPRP2, LIPA, MTTP, CEL, MOGAT1, PNLIP, APOC3, DGAT2, MOGAT2, APOE, DGAT1,
LIPF, LIPG, SLC27A1, CPT1B, MOGAT3, LIPC, P4HB, CETP, PNPLA4
